# Decreased Oocyte Number MP:0005431

Organism: Mus musculus
Source: Enrichr library MGI Mammalian Phenotype Level 4 2024
Set type: genes associated with a phenotype
Resource: http://www.informatics.jax.org/

Genes (61):
Rnf114, Mad2l2, Adrm1, Spata22, Bmp15, Hmmr, Dnd1, Lhx8, Meioc, Pepd, CGB1, Tex12, Spdya, Trim37, Cep250, Taf4b, Ube3a, Spo11, Meiob, Nobox, C1ORF146, Foxc1, Sycp2l, Mcm8, Ythdc2,
Smarcad1, Kif18a, Irs2, Ccnb1ip1, Kitl, Exosc10, Rspo1, Figla, Wnt4, Fancc, Mcm9, Wdr48, Ubb, Hsf2, Lin28a, Pabpc1l, Trp73, Trip13, Peg3, Cdk5rap2, Lepr, PRDM7, Tet1, Rad21l, Dmc1,
Bmi1, Sohlh1, Ybx2, Msh5, Zfp296, Exo1, Cep63, Ranbp9, CCDC169-SOHLH2, Usp1, Zfx
